# ASTN2

Organism: Homo sapiens
Source: miEAA, miRTarBase mature

microRNAs (42):
hsa-miR-4784, hsa-miR-2113, hsa-miR-26b-5p, hsa-miR-544a, hsa-miR-8085, hsa-miR-6828-3p, hsa-miR-6746-5p, hsa-miR-6130, hsa-miR-5703, hsa-miR-6738-3p, hsa-miR-6127, hsa-miR-6077, hsa-miR-4779, hsa-miR-6880-5p, hsa-miR-5010-3p, hsa-miR-3173-3p, hsa-miR-6731-5p, hsa-miR-1249-5p, hsa-miR-124-5p, hsa-miR-5195-5p, hsa-miR-6891-5p, hsa-miR-5571-5p, hsa-miR-591, hsa-miR-6761-5p, hsa-miR-6797-5p,
hsa-miR-1251-3p, hsa-miR-765, hsa-miR-6129, hsa-miR-4516, hsa-miR-526b-5p, hsa-miR-6770-5p, hsa-miR-6867-5p, hsa-miR-6071, hsa-miR-8485, hsa-miR-3150b-3p, hsa-miR-4434, hsa-miR-4510, hsa-miR-766-5p, hsa-miR-1253, hsa-miR-6133, hsa-miR-6760-5p, hsa-miR-3152-3p
